larval iron accumulating cell
Drosophila melanogaster, Alliance of Genome Resources curated wild-type expression

A cell type of the posterior-most region of the middle midgut of the larva that accumulates iron when this is present at low concentrations in the food (1ug/g of ferric ferrocyanide (Prussian blue)).

Identifier: FBbt:00001889
Parent terms: is a larval midgut enterocyte; is a iron accumulating cell; part of embryonic/larval middle midgut

Genes expressed here (7):
- MtnE (Metallothionein E): (larval stage, in situ reporter) PMID:21870250
- pHCl-2 (pH-sensitive chloride channel 2): (third instar larval stage, immunohistochemistry) PMID:32269334; (third instar larval stage, in situ reporter) PMID:27172217
- Fer1HCH (Ferritin 1 heavy chain homologue): (adult stage, in situ reporter) PMID:17603097; (wandering third instar larval stage, in situ reporter) PMID:19465081
- Fer2LCH (Ferritin 2 light chain homologue): (third instar larval stage, in situ reporter) PMID:32269334
- dve (defective proventriculus): (third instar larval stage, in situ reporter) PMID:19319573
- Ae2 (Anion exchanger 2): (larval stage, immunohistochemistry) PMID:20573195
- MtnD (Metallothionein D): (larval stage, in situ reporter) PMID:21870250
